Curated Gene Ontology annotations of one organism
Evidence codes: ISS sequence or structural similarity

cytokinin riboside 5'-monophosphate phosphoribohydrolase activity (molecular function, GO:0102682)
- fas6 (Cytokinin riboside 5'-monophosphate phosphoribohydrolase): enables, ISS

isocitrate lyase activity (molecular function, GO:0004451)
- icl (Isocitrate lyase): enables, ISS

Organism: Rhodococcoides fascians
